# regulation of MyD88-independent toll-like receptor signaling pathway (GO:0034127)

Organism: Homo sapiens
Source: miEAA, GO Annotations indirect mature

microRNAs (2):
hsa-miR-762, hsa-miR-146a-5p
